# protein-glutamine N-methyltransferase activity

Organism: Saccharomyces cerevisiae S288C
Source: Gene Ontology annotations
Aspect: molecular function
Evidence codes: IBA biological aspect of ancestor; IEA electronic annotation

Catalysis of the reaction: L-glutaminyl-[protein] + S-adenosyl-L-methionine = N(5)-methyl-L-glutaminyl-[protein] + S-adenosyl-L-homocysteine + H+.

Genes annotated directly (2):
- MTQ1 (S-adenosylmethionine-dependent methyltransferase): enables, IBA
- NOP1 (rRNA methyltransferase NOP1): enables, IEA

Further genes annotated to more specific terms (2):
MTQ2 YMR265C

Identifier: GO:0036009
Synonyms: protein glutamine N-methylase activity; protein glutamine N-methyltransferase activity
Parent terms: is a N-methyltransferase activity; is a protein methyltransferase activity; is a S-adenosylmethionine-dependent methyltransferase activity
Child terms with annotated genes: peptide chain release factor N(5)-glutamine methyltransferase activity (2); histone H2AQ104 methyltransferase activity (2)
